Organism: Canis lupus familiaris
Source: Gene Ontology annotations
Aspect: biological process
Evidence codes: IEA electronic annotation

Genes annotated directly (2):
- NUAK1 (NUAK family kinase 1): involved in, IEA
- PNPT1 (polyribonucleotide nucleotidyltransferase 1): involved in, IEA

Further genes annotated to more specific terms (17):
- ABI3 (ABI family member 3)
- AKT3 (AKT serine/threonine kinase 3)
- B2M (beta-2-microglobulin)
- CDK6 (cyclin dependent kinase 6)
- EEF1E1 (eukaryotic translation elongation factor 1 epsilon 1)
- FBXO5 (F-box protein 5)
- MIF (macrophage migration inhibitory factor)
- PAWR (pro-apoptotic WT1 regulator)
- RBL1 (RB transcriptional corepressor like 1)
- SIRT6 (sirtuin 6)
- SLC6A6 (solute carrier family 6 member 6)
- TBX2 (T-box transcription factor 2)
- TERF2 (telomeric repeat binding factor 2)
- TERT (telomerase reverse transcriptase)
- TWIST1 (twist family bHLH transcription factor 1)
- WNT1 (Wnt family member 1)
- YPEL

GO term: regulation of cellular senescence
Any process that modulates the frequency, rate or extent of cellular senescence.
Identifier: GO:2000772
Parent terms: is a regulation of cellular process
Regulates: regulates cellular senescence
Child terms with annotated genes: negative regulation of cellular senescence (12); positive regulation of cellular senescence (5)
